Cell type: Ta 1, NA
Species: Homo sapiens
Database: singleCellBase
Papers: Intra-and Inter-cellular Rewiring of Human Colon during Uicerative Colitis
Tissue: NA

Markers, PMID 31348891 (38):
AGR2 ATP2C2 ATP5MC1 ATP5MC3 CHCHD10 CLDN3 CLDN7 COX5B COXFA4L3 ELF3 EPCAM GPR15LG GPX2 HMGCS2 KCNE2 KRT18 KRTCAP3 LEFTY1 LGALS3 LGALS4 LRATD1 MGST1 MT1E MT1G MUC4
NOX1 PIGR PPP1R1B PRAC1 PRDX5 RP5-1092A3.4 S100A14 SELENBP1 STARD10 TMSB10 TRABD2A TSPAN8 TXN
